Phenotype: abnormally increased number of melanophore
Species: Xenopus laevis
Database: Xenbase phenotype annotations
Description: The presence of an increased number of melanophore.
Identifier: XPO:0103637
Synonyms: Extra melanophore

Genes whose perturbation gives this phenotype (2):
- shh.L (sonic hedgehog L homeolog): mRNA injection PMID:21276789
- shh.S (sonic hedgehog S homeolog): mRNA injection PMID:21276789
